GO term: histone H3R26 methyltransferase activity
Species: Danio rerio
Database: Gene Ontology annotations
Description: Catalysis of the reaction: S-adenosyl-L-methionine + (histone H3)-arginine (position 26) = S-adenosyl-L-homocysteine + (histone H3)-N-methyl-arginine (position 26). This reaction is the addition of a methyl group to the arginine residue at position 26 of histone H3.
Identifier: GO:0140903
Synonyms: histone H3R26 arginine methyltransferase activity; histone methylase activity (H3-R26 specific); histone methyltransferase activity (H3-R26 specific); histone-arginine N-methyltransferase activity (H3-R26 specific); histone-H3R26 methyltransferase activity
Parent terms: is a protein-arginine N-methyltransferase activity; is a histone H3 methyltransferase activity
Aspect: molecular function
Evidence codes: ISS sequence or structural similarity

Genes annotated directly (1):
- carm1 (coactivator associated arginine methyltransferase 1): enables, ISS
